# myoblast fusion (GO:0007520)

Organism: Gallus gallus
Source: miEAA, GO Annotations indirect mature

microRNAs (1):
gga-miR-124a-3p
